Organism: Mus musculus
Source: Mouse Genome Informatics, Mammalian Phenotype annotations of single-gene genotypes

Genes whose perturbation gives this phenotype (1):
- Bicd2 (BICD cargo adaptor 2): Bicd2<tm1.1Hgrd>/Bicd2<tm1.1Hgrd> PMID:24614806

Further genes annotated to more specific terms (1):
Psen1

Phenotype: forebrain atrophy
acquired diminution of the size of the forebrain associated with wasting as from death and reabsorption of cells, diminished cellular proliferation, decreased cellular volume, pressure, ischemia, malnutrition, reduced function or malfunction, or hormonal changes
Identifier: MP:0012508
Synonyms: atrophic forebrain; atrophic prosencephalon; prosencephalon atrophy
Parent terms: is a abnormal forebrain morphology; is a brain atrophy
Child terms with annotated genes: temporal lobe atrophy (1)
